# ABarapaaapp

Organism: Caenorhabditis elegans
Source: WormBase anatomy annotations

embryonic cell

Genes expressed here (3):
- elt-6 (Transcription factor elt-6): WBPaper00004833
- egl-18 (Putative transcription factor egl-18): WBPaper00004833
- hcp-3 (Histone H3-like centromeric protein hcp-3): uncertain, WBPaper00005281

Identifier: WBbt:0006737
Parent terms: is a apoptotic cell; is a embryonic cell
